thrombophilia due to HRG deficiency
Homo sapiens, Rat Genome Database disease ontology annotations

A thrombophilia characterized by decreased histidine-rich glycoprotein (HRG) plasma levels and a tendency to develop thrombosis that has material basis in heterozygous mutation in HRG on chromosome 3q27.3.

Identifier: DOID:0111903
Synonyms: hereditary thrombophilia due to congenital histidine-rich (poly-L) glycoprotein deficiency; hereditary thrombophilia due to congenital HRG deficiency; HRG-RELATED CONDITION; THPH11; thrombophilia due to elevated histidine-rich glycoprotein; thrombophilia due to histidine-rich glycoprotein deficiency
Parent terms: is a autosomal dominant disease; is a thrombophilia
Evidence codes: EXP inferred from experiment; IAGP association of genotype and phenotype

Genes annotated directly (1):
- HRG (histidine rich glycoprotein): EXP from CTD; IAGP from ClinVar; IAGP from OMIM; 2 more
